Organism: Arabidopsis thaliana
Source: Gene Ontology annotations
Aspect: biological process
Evidence codes: IGI genetic interaction; IMP mutant phenotype

Genes annotated directly (3):
- AT5G16470 (zinc finger (C2H2 type) family protein): acts upstream of or within, IMP PMID:24151292
- AT3G02790 (zinc finger (C2H2 type) family protein): acts upstream of or within, IMP PMID:24151292
- EMB93 (Mitochondrial transcription termination factor family protein): acts upstream of or within, IGI with FLU PMID:19563435

Further genes annotated to more specific terms (5):
AT3G23020, AT5G55580, CRY1, EX1, EX2

GO term: cellular response to singlet oxygen
Any process that results in a change in state or activity of a cell (in terms of movement, secretion, enzyme production, gene expression, etc.) as a result of a singlet oxygen stimulus. Singlet oxygen is a dioxygen (O2) molecule in which two 2p electrons have similar spin. Singlet oxygen is more highly reactive than the form in which these electrons are of opposite spin, and it is produced in mutant chloroplasts lacking carotenoids and by leukocytes during metabolic burst.
Identifier: GO:0071452
Parent terms: is a response to singlet oxygen; is a cellular response to reactive oxygen species
Child terms with annotated genes: singlet oxygen-mediated programmed cell death (5)
